Structure: mc1V
Species: Caenorhabditis elegans
Database: Alliance of Genome Resources curated wild-type expression
Description: Pharyngeal marginal cell
Identifier: WBbt:0004299
Parent terms: is a mc1

Genes expressed here (1):
- cyp-33E2 (CYtochrome P450 family): (Nematoda Life Stage, in situ reporter) PMID:21309752
